# Ganglioside GT1b (d18:0/20:0)

Organism: Homo sapiens
Source: Harmonizome dataset HMDB Metabolites of Enzymes
Set type: metabolite
Association: protein-metabolite associations by manual literature curation
Measurement: association by literature curation

Genes (39):
- PLEKHA8 (pleckstrin homology domain containing A8)
- PIGU (phosphatidylinositol glycan anchor biosynthesis class U)
- PIGS (phosphatidylinositol glycan anchor biosynthesis class S)
- GPAA1 (glycosylphosphatidylinositol anchor attachment 1)
- PLEKHA8P1 (pleckstrin homology domain containing A8 pseudogene 1)
- PIGH (phosphatidylinositol glycan anchor biosynthesis class H)
- CD1D (CD1d molecule)
- PIGM (phosphatidylinositol glycan anchor biosynthesis class M)
- PIGW (phosphatidylinositol glycan anchor biosynthesis class W)
- GBGT1 (globoside alpha-1,3-N-acetylgalactosaminyltransferase 1 (FORS blood group))
- B3GNT5 (UDP-GlcNAc:betaGal beta-1,3-N-acetylglucosaminyltransferase 5)
- GBA2 (glucosylceramidase beta 2)
- PIGY (phosphatidylinositol glycan anchor biosynthesis class Y)
- PIGT (phosphatidylinositol glycan anchor biosynthesis class T)
- PIGX (phosphatidylinositol glycan anchor biosynthesis class X)
- PIGO (phosphatidylinositol glycan anchor biosynthesis class O)
- GLTPD2 (glycolipid transfer protein domain containing 2)
- PIGF (phosphatidylinositol glycan anchor biosynthesis class F)
- PIGA (phosphatidylinositol glycan anchor biosynthesis class A)
- GM2A (ganglioside GM2 activator)
- PIGG (phosphatidylinositol glycan anchor biosynthesis class G (EMM blood group))
- LBP (lipopolysaccharide binding protein)
- CD1E (CD1e molecule)
- PIGN (phosphatidylinositol glycan anchor biosynthesis class N)
- CPTP (ceramide-1-phosphate transfer protein)
- NPC2 (NPC intracellular cholesterol transporter 2)
- GLTP (glycolipid transfer protein)
- CD1C (CD1c molecule)
- CD1A (CD1a molecule)
- PIGV (phosphatidylinositol glycan anchor biosynthesis class V)
- PIGB (phosphatidylinositol glycan anchor biosynthesis class B)
- B3GALT5 (beta-1,3-galactosyltransferase 5)
- PIGZ (phosphatidylinositol glycan anchor biosynthesis class Z (Gwada blood group))
- CD1B (CD1b molecule)
- PIGC (phosphatidylinositol glycan anchor biosynthesis class C)
- PIGL (phosphatidylinositol glycan anchor biosynthesis class L)
- PIGQ (phosphatidylinositol glycan anchor biosynthesis class Q)
- PIGK (phosphatidylinositol glycan anchor biosynthesis class K)
- PIGP (phosphatidylinositol glycan anchor biosynthesis class P)

Link: http://www.hmdb.ca/metabolites/HMDB11968
